cellular response to UV
Sus scrofa, Gene Ontology annotations

Any process that results in a change in state or activity of a cell (in terms of movement, secretion, enzyme production, gene expression, etc.) as a result of an ultraviolet radiation (UV light) stimulus. Ultraviolet radiation is electromagnetic radiation with a wavelength in the range of 10 to 380 nanometers.

Identifier: GO:0034644
Synonyms: cellular response to ultraviolet light stimulus; cellular response to ultraviolet radiation stimulus; cellular response to UV light stimulus; cellular response to UV radiation stimulus
Parent terms: is a response to UV; is a cellular response to light stimulus
Child terms with annotated genes: phototransduction, UV (1); UV-damage excision repair (10); cellular response to UV-A (8); cellular response to UV-B (7); regulation of mRNA stability involved in cellular response to UV (1); regulation of translation involved in cellular response to UV (1)
Aspect: biological process
Evidence codes: IEA electronic annotation; ISS sequence or structural similarity

Genes annotated directly (3):
- AURKB (aurora kinase B): involved in, ISS
- AQP1 (aquaporin 1): involved in, IEA; ISS
- EIF2S1 (eukaryotic translation initiation factor 2 subunit alpha): involved in, ISS; IEA

Genes annotated directly: involved in, IEA (24):
ATR, BAK1, CASP9, COPS9, CUL4A, DDB2, ERCC4, INO80, MAPK13, METTL3, MYC, N4BP1, NEDD4, NPM1, PARP1, POLK, RBX1, RHBDD1, RHNO1, RPL26, SDE2, SMPD1, TMEM161A, ZBTB1

Further genes annotated to more specific terms (24):
- MMP9 (matrix metallopeptidase 9)
- OPN1SW (opsin 1, short wave sensitive)
- MMP3 (matrix metallopeptidase 3)
- ERCC1 (ERCC excision repair 1, endonuclease non-catalytic subunit)
- OPN5 (opsin 5)
- XPA (XPA, DNA damage recognition and repair factor)
- HYAL2 (hyaluronidase 2)
- MMP1 (matrix metallopeptidase 1)
- MC1R (melanocortin 1 receptor)
- DSG1 (desmoglein 1)
- MMP2 (matrix metallopeptidase 2)
- PPID (peptidylprolyl isomerase D)
- TIMP1 (TIMP metallopeptidase inhibitor 1)
- H2AC25 (H2A clustered histone 25)
- GDF1 (growth differentiation factor 1)
- POLD3 (DNA polymerase delta 3, accessory subunit)
- STK11 (serine/threonine kinase 11)
- HYAL1 (hyaluronidase 1)
- MAPK14 (mitogen-activated protein kinase 14)
- CUL4B (cullin 4B)
- MAP3K20 (mitogen-activated protein kinase kinase kinase 20)
- XPC (XPC complex subunit, DNA damage recognition and repair factor)
- ACTR5 (actin related protein 5)
- CDKN1A (cyclin dependent kinase inhibitor 1A)
